microRNA set: RNU4-25P
Species: Homo sapiens
Database: miEAA, NPInter mature

microRNAs (4):
hsa-miR-186-3p, hsa-miR-370-3p, hsa-miR-27b-3p, hsa-miR-532-3p
